Felis silvestris: curated Gene Ontology annotations
Source: UniProt-GOA
Evidence codes: ISS sequence or structural similarity

mitochondrial inner membrane (cellular component, GO:0005743)
- MT-CYB (Cytochrome b): located in, ISS
